Organism: Arabidopsis thaliana
Source: Gene Ontology annotations
Aspect: molecular function
Evidence codes: IBA biological aspect of ancestor; IDA direct assay; IGI genetic interaction; ISS sequence or structural similarity

Genes annotated directly (10):
- AT1G25520 (Uncharacterized protein family (UPF0016)): enables, IBA
- AT1G68650 (Uncharacterized protein family (UPF0016)): enables, IBA
- APC1 (Mitochondrial substrate carrier family protein): enables, ISS
- CNGC15 (cyclic nucleotide-gated channel 15): enables, IDA PMID:33601051
- AT1G64150 (Uncharacterized protein family (UPF0016)): enables, IDA PMID:30169890; IBA
- APC2: enables, IDA PMID:26444389
- ACA2: enables, IDA PMID:9422775
- AT4G13590 (Uncharacterized protein family (UPF0016)): enables, IGI with SGD:S000000391, SGD:S000003135 PMID:30169890; IBA
- APC3 (Mitochondrial substrate carrier family protein): enables, ISS
- AT5G36290 (Uncharacterized protein family (UPF0016)): enables, IBA

Further genes annotated to more specific terms (84):
CAX4, AT5G47130, ECA1, AT5G53010, GLR2.6, AT5G42610, ACA11, ACA9, MCA2, CNGC4, GLUR2, CAX2, ATGLR1.2, GLR1.1, AT2G23790, AT1G11960, DND1, GLR2.9, AT1G29020, CNGC12, AT3G22910, BIL4, AT5G66650, CNGC9, AT1G57610,
CNGC13, CNGC3, ACA7, CAX6, CNGC10, GLR2.3, GLR3.6, GLR2.1, CAX5, GLR3.5, ECA2, GLR2.7, ECA4, CNGC16, AT1G09575, AT4G15470, AT3G12030, AT1G03070, GLR1.3, GLR2, CAX3, AT4G14730, CNGC5, ACA8, ACA4,
CNGC17, GLR2.4, CNGC6, BI1, AT4G02690, CAX1, ACA1, MCA1, CNGC19, CNBT1, ECA3, GLR2.2, AT4G36820, CNGC7, AT4G31040, AT2G34030, GLR1.4, CNGC11, GLR2.5, AT2G34020, ACA10, AT4G17580, AT3G63380, CNGC1, GLR3.3,
AT5G06660, CNGC14, GLR5, CNGC8, TPC1, CNGC18, AT1G53210, GLR2.8, GLR3.4

GO term: calcium ion transmembrane transporter activity
Enables the transfer of calcium (Ca) ions from one side of a membrane to the other.
Identifier: GO:0015085
Parent terms: is a metal ion transmembrane transporter activity
Child terms with annotated genes: calcium channel activity (61); P-type calcium transporter activity (16); calcium:monoatomic cation antiporter activity (11)
